GO term: formin-nucleated actin cable assembly
Species: Candida albicans SC5314
Database: Gene Ontology annotations
Description: The aggregation, arrangement and bonding together of a set of components to form a formin-nucleated actin cable. A formin-nucleated actin cable is an actin filament bundle that consists of short filaments organized into bundles of uniform polarity, and is nucleated by formins.
Identifier: GO:0070649
Synonyms: formin-nucleated actin cable formation
Parent terms: is a parallel actin filament bundle assembly; is a formin-nucleated actin cable organization
Aspect: biological process
Evidence codes: IEA electronic annotation

Genes annotated directly (1):
- MYO2 (myosin 2): acts upstream of or within, IEA
